Organism: Homo sapiens
Source: Gene Ontology annotations
Aspect: molecular function
Evidence codes: EXP inferred from experiment; IBA biological aspect of ancestor; IDA direct assay; IEA electronic annotation

Genes annotated directly (3):
- TUT1 (terminal uridylyl transferase 1, U6 snRNA-specific): enables, IDA PMID:16790842; IDA PMID:18288197; IDA PMID:28589955; IEA; 1 more
- TUT4 (terminal uridylyl transferase 4): enables, IDA PMID:19703396; IDA PMID:25979828; EXP PMID:31036859; IDA PMID:35797480; 2 more
- TUT7 (terminal uridylyl transferase 7): enables, IDA PMID:17353264; IDA PMID:25979828; IDA PMID:28671666; IEA; 1 more

GO term: RNA uridylyltransferase activity
Catalysis of the reaction: UTP + RNA(n) = diphosphate + RNA(n+1).
Identifier: GO:0050265
Synonyms: poly(U) polymerase activity; polynucleotide uridylyltransferase activity; UTP:RNA uridylyltransferase activity
Parent terms: is a uridylyltransferase activity; is a catalytic activity, acting on RNA
